Disease: hepatocellular clear cell carcinoma
Species: Homo sapiens
Database: Rat Genome Database disease ontology annotations
Identifier: DOID:5016
Synonyms: clear cell carcinoma of the liver cells; hepatocellular carcinoma, clear cell type
Parent terms: is a hepatocellular carcinoma
Evidence codes: IAGP association of genotype and phenotype; IEP expression pattern

Genes annotated directly (5):
- IDH1 (isocitrate dehydrogenase (NADP(+)) 1): disease progression, IAGP PMID:25355558; IAGP PMID:28403884
- IDH2 (isocitrate dehydrogenase (NADP(+)) 2): disease progression, IAGP PMID:25355558
- LEP (leptin): IEP PMID:20723213
- LEPR (leptin receptor): IEP PMID:20723213
- TERT (telomerase reverse transcriptase): IEP PMID:20723213 | disease progression, IEP PMID:28460432
